RNA-directed DNA polymerase activity
Drosophila melanogaster, Gene Ontology annotations

Catalysis of the reaction: a 2'-deoxyribonucleoside 5'-triphosphate + DNA(n) = diphosphate + DNA(n+1); RNA-template-directed extension of the 3'-end of a DNA strand by one deoxynucleotide at a time.

Identifier: GO:0003964
Parent terms: is a DNA polymerase activity
Aspect: molecular function
Evidence codes: IEA electronic annotation

Genes annotated directly (1):
- CHKov1 (CHK domain ov1): enables, IEA
